M Phase
Homo sapiens, miEAA, miRPathDB Reactome mature

microRNAs (44):
hsa-let-7b-5p, hsa-miR-100-5p, hsa-miR-1276, hsa-miR-1287-5p, hsa-miR-1293, hsa-miR-146a-3p, hsa-miR-149-5p, hsa-miR-16-5p, hsa-miR-186-5p, hsa-miR-192-5p, hsa-miR-193b-3p, hsa-miR-200c-5p, hsa-miR-215-5p, hsa-miR-216b-5p, hsa-miR-221-3p, hsa-miR-3126-3p, hsa-miR-324-5p, hsa-miR-331-3p, hsa-miR-34a-5p, hsa-miR-363-5p, hsa-miR-371b-3p, hsa-miR-378a-3p, hsa-miR-3935, hsa-miR-3940-5p, hsa-miR-423-3p,
hsa-miR-4483, hsa-miR-4507, hsa-miR-4766-5p, hsa-miR-5003-5p, hsa-miR-550a-3p, hsa-miR-5693, hsa-miR-615-3p, hsa-miR-651-3p, hsa-miR-652-3p, hsa-miR-653-5p, hsa-miR-6745, hsa-miR-6748-5p, hsa-miR-6756-5p, hsa-miR-6766-5p, hsa-miR-6822-3p, hsa-miR-6839-3p, hsa-miR-760, hsa-miR-8057, hsa-miR-92a-3p
